# catalytic step 2 spliceosome

Organism: Homo sapiens
Source: Harmonizome dataset COMPARTMENTS Curated Protein Localization Evidence Scores
Set type: cellular component
Association: protein-cellular component associations by integrating evidence from manual literature curation
Measurement: association by literature curation

A spliceosomal complex that contains three snRNPs, including U5, bound to a splicing intermediate in which the first catalytic cleavage of the 5' splice site has occurred. The precise subunit composition differs significantly from that of the catalytic step 1, or activated, spliceosome, and includes many proteins in addition to those found in the associated snRNPs. (Gene Ontology, GO_0071013)

Genes (83):
- DHX35 (DEAH-box helicase 35)
- SLU7 (spliceosome associated SLU7)
- LSM2 (LSM2 homolog, U6 small nuclear RNA and mRNA degradation associated)
- DDX41 (DEAD-box helicase 41)
- PPIL1 (peptidylprolyl isomerase like 1)
- ESS2 (ess-2 spliceosome associated protein)
- WDR83 (WD repeat domain 83)
- ZCCHC8 (zinc finger CCHC-type containing 8)
- FRG1 (FSHD region gene 1)
- SNRPA1 (small nuclear ribonucleoprotein polypeptide A')
- SART1 (spliceosome associated factor 1, recruiter of U4/U6.U5 tri-snRNP)
- DDX23 (DEAD-box helicase 23)
- CWC15 (CWC15 spliceosome associated protein)
- EFTUD2 (elongation factor Tu GTP binding domain containing 2)
- PPWD1 (peptidylprolyl isomerase domain and WD repeat containing 1)
- RBMX (RNA binding motif protein X-linked)
- ALYREF (Aly/REF export factor)
- AQR (aquarius intron-binding spliceosomal factor)
- CDC40 (cell division cycle 40)
- SRSF1 (serine and arginine rich splicing factor 1)
- SF3B3 (splicing factor 3b subunit 3)
- SNRPN (small nuclear ribonucleoprotein polypeptide N)
- SF3A2 (splicing factor 3a subunit 2)
- SF3A3 (splicing factor 3a subunit 3)
- HNRNPA2B1 (heterogeneous nuclear ribonucleoprotein A2/B1)
- PABPC1 (poly(A) binding protein cytoplasmic 1)
- SF3B1 (splicing factor 3b subunit 1)
- SF3B2 (splicing factor 3b subunit 2)
- CWC27 (CWC27 spliceosome associated cyclophilin)
- CWC22 (CWC22 spliceosome associated protein)
- SF3A1 (splicing factor 3a subunit 1)
- GPATCH1 (G-patch domain containing 1)
- SNRPB (small nuclear ribonucleoprotein polypeptides B and B1)
- SNRPF (small nuclear ribonucleoprotein polypeptide F)
- SNRPG (small nuclear ribonucleoprotein polypeptide G)
- SNRPE (small nuclear ribonucleoprotein polypeptide E)
- U2AF1 (U2 small nuclear RNA auxiliary factor 1)
- RAB43 (RAB43, member RAS oncogene family)
- EIF4A3 (eukaryotic translation initiation factor 4A3)
- PPIL3 (peptidylprolyl isomerase like 3)
- LSM3 (LSM3 homolog, U6 small nuclear RNA and mRNA degradation associated)
- DHX38 (DEAH-box helicase 38)
- SYNCRIP (synaptotagmin binding cytoplasmic RNA interacting protein)
- SNW1 (SNW domain containing 1)
- MAGOH (mago homolog, exon junction complex subunit)
- HNRNPU (heterogeneous nuclear ribonucleoprotein U)
- HNRNPK (heterogeneous nuclear ribonucleoprotein K)
- HNRNPM (heterogeneous nuclear ribonucleoprotein M)
- HNRNPC (heterogeneous nuclear ribonucleoprotein C)
- HNRNPF (heterogeneous nuclear ribonucleoprotein F)
- ISY1 (ISY1 spliceosome associated protein)
- SNRNP200 (small nuclear ribonucleoprotein U5 subunit 200)
- HNRNPR (heterogeneous nuclear ribonucleoprotein R)
- SNRPD3 (small nuclear ribonucleoprotein D3 polypeptide)
- SNRPD2 (small nuclear ribonucleoprotein D2 polypeptide)
- SNRPD1 (small nuclear ribonucleoprotein D1 polypeptide)
- HNRNPA3 (heterogeneous nuclear ribonucleoprotein A3)
- HNRNPA1 (heterogeneous nuclear ribonucleoprotein A1)
- CRNKL1 (crooked neck pre-mRNA splicing factor 1)
- PPIE (peptidylprolyl isomerase E)
- RBM22 (RNA binding motif protein 22)
- XAB2 (XPA binding protein 2)
- SYF2 (SYF2 pre-mRNA splicing factor)
- MTREX (Mtr4 exosome RNA helicase)
- PRPF8 (pre-mRNA processing factor 8)
- PRPF6 (pre-mRNA processing factor 6)
- TFIP11 (tuftelin interacting protein 11)
- DDX5 (DEAD-box helicase 5)
- SNRNP40 (small nuclear ribonucleoprotein U5 subunit 40)
- RALY (RALY heterogeneous nuclear ribonucleoprotein)
- RBM8A (RNA binding motif protein 8A)
- HNRNPH1 (heterogeneous nuclear ribonucleoprotein H1)
- SNRPB2 (small nuclear ribonucleoprotein polypeptide B2)
- PRP4K (pre-mRNA processing factor kinase PRP4K)
- CACTIN (cactin, spliceosome C complex subunit)
- DHX8 (DEAH-box helicase 8)
- PLRG1 (pleiotropic regulator 1)
- RBMXL1 (RBMX like 1)
- PNN (pinin, desmosome associated protein)
- CDC5L (cell division cycle 5 like)
- SRRM1 (serine and arginine repetitive matrix 1)
- SRRM2 (serine/arginine repetitive matrix 2)
- PRPF19 (pre-mRNA processing factor 19)
